Organism: Homo sapiens
Source: Enrichr library Orphanet Augmented 2021
Set type: genes associated with a disease
Resource: http://www.orphadata.org/

Genes (101):
- ABHD13 (abhydrolase domain containing 13)
- SLC35B3 (solute carrier family 35 member B3)
- SNX14 (sorting nexin 14)
- DRAM2 (DNA damage regulated autophagy modulator 2)
- TMCO1 (transmembrane and coiled-coil domains 1)
- INSIG2 (insulin induced gene 2)
- ELMOD2 (ELMO domain containing 2)
- ANKRA2 (ankyrin repeat family A member 2)
- ANKRD49 (ankyrin repeat domain 49)
- C1GALT1C1 (C1GALT1 specific chaperone 1)
- LYSET (lysosomal enzyme trafficking factor)
- RAB18 (RAB18, member RAS oncogene family)
- ATP6AP2 (ATPase H+ transporting accessory protein 2)
- ARPC3 (actin related protein 2/3 complex subunit 3)
- ARL6IP5 (ARF like GTPase 6 interacting protein 5)
- TMEM59 (transmembrane protein 59)
- TMEM87A (transmembrane protein 87A)
- MED4 (mediator complex subunit 4)
- MED7 (mediator complex subunit 7)
- ERLEC1 (endoplasmic reticulum lectin 1)
- RNFT1 (ring finger protein, transmembrane 1)
- C4orf33 (chromosome 4 open reading frame 33)
- RNF139 (ring finger protein 139)
- ANAPC4 (anaphase promoting complex subunit 4)
- TMEM50B (transmembrane protein 50B)
- SCP2 (sterol carrier protein 2)
- KRCC1 (lysine rich coiled-coil 1)
- SELENOF (selenoprotein F)
- CAPZA1 (capping actin protein of muscle Z-line subunit alpha 1)
- PEX2 (peroxisomal biogenesis factor 2)
- FASTKD3 (FASTK mitochondrial RNA regulator 3)
- COMMD8 (COMM domain containing 8)
- TMEM128 (transmembrane protein 128)
- SNX2 (sorting nexin 2)
- VPS29 (VPS29 retromer complex component)
- ZDHHC6 (zDHHC palmitoyltransferase 6)
- UBA3 (ubiquitin like modifier activating enzyme 3)
- MCEE (methylmalonyl-CoA epimerase)
- JKAMP (JNK1/MAPK8 associated membrane protein)
- EAPP (E2F associated phosphoprotein)
- ORMDL1 (ORMDL sphingolipid biosynthesis regulator 1)
- PSMG2 (proteasome assembly chaperone 2)
- DPM1 (dolichyl-phosphate mannosyltransferase subunit 1, catalytic)
- PLEKHF2 (pleckstrin homology and FYVE domain containing 2)
- MICU2 (mitochondrial calcium uptake 2)
- LMBRD1 (LMBR1 domain containing 1)
- METTL18 (methyltransferase 18, RPL3 N3(tau)-histidine)
- VCPKMT (valosin containing protein lysine methyltransferase)
- NCK1 (NCK adaptor protein 1)
- ERP44 (endoplasmic reticulum protein 44)
- YIPF1 (Yip1 domain family member 1)
- PIGF (phosphatidylinositol glycan anchor biosynthesis class F)
- TMEM9B (TMEM9 domain family member B)
- MAT2B (methionine adenosyltransferase 2 non-catalytic beta subunit)
- C1D (C1D nuclear receptor corepressor)
- ARL14EP (ARF like GTPase 14 effector protein)
- TMEM126A (transmembrane protein 126A)
- EXOC1 (exocyst complex component 1)
- MFSD8 (major facilitator superfamily domain containing 8)
- NIPSNAP3A (nipsnap homolog 3A)
- RNF13 (ring finger protein 13)
- AZI2 (5-azacytidine induced 2)
- TMEM267 (transmembrane protein 267)
- PEX11B (peroxisomal biogenesis factor 11 beta)
- MTIF3 (mitochondrial translational initiation factor 3)
- SLC35A1 (solute carrier family 35 member A1)
- LAMTOR3 (late endosomal/lysosomal adaptor, MAPK and MTOR activator 3)
- WDSUB1 (WD repeat, sterile alpha motif and U-box domain containing 1)
- TRAPPC13 (trafficking protein particle complex subunit 13)
- SLC66A3 (solute carrier family 66 member 3)
- SPCS2 (signal peptidase complex subunit 2)
- MTM1 (myotubularin 1)
- SELENOT (selenoprotein T)
- CEPT1 (choline/ethanolamine phosphotransferase 1)
- ARFIP1 (ARF interacting protein 1)
- FPGT (fucose-1-phosphate guanylyltransferase)
- AGA (aspartylglucosaminidase)
- CNOT8 (CCR4-NOT transcription complex subunit 8)
- MMADHC (metabolism of cobalamin associated D)
- UNC50 (unc-50 inner nuclear membrane RNA binding protein)
- ASTE1 (asteroid structure-specific endonuclease 1)
- MARCHF7 (membrane associated ring-CH-type finger 7)
- IFNGR1 (interferon gamma receptor 1)
- GHITM (growth hormone inducible transmembrane protein)
- TANK (TRAF family member associated NFKB activator)
- FBXO8 (F-box protein 8)
- COMMD3 (COMM domain containing 3)
- ALG6 (ALG6 alpha-1,3-glucosyltransferase)
- TM9SF2 (transmembrane 9 superfamily member 2)
- SDHD (succinate dehydrogenase complex subunit D)
- ALG5 (ALG5 dolichyl-phosphate beta-glucosyltransferase)
- STXBP3 (syntaxin binding protein 3)
- VPS36 (vacuolar protein sorting 36 homolog)
- TMBIM6 (transmembrane BAX inhibitor motif containing 6)
- PPCS (phosphopantothenoylcysteine synthetase)
- TGDS (TDP-glucose 4,6-dehydratase)
- CD164 (CD164 molecule)
- CCDC28A (coiled-coil domain containing 28A)
- CCDC126 (coiled-coil domain containing 126)
- TMBIM4 (transmembrane BAX inhibitor motif containing 4)
- RWDD3 (RWD domain containing 3)

Gene set: SLC35A1-CDG ORPHA:238459
